Organism: Xenopus tropicalis
Source: Alliance of Genome Resources disease annotations
Evidence codes: IEA electronic annotation

Associated genes (153):
- myh9: implicated via orthology, IEA based on MYH9 (Hsa)
- cpt1a: marker via orthology, IEA based on Cpt1a (Rno)
- col3a1: implicated via orthology, IEA based on COL3A1 (Hsa)
- LOC100494903: marker via orthology, IEA based on Icam1 (Rno)
- mlxipl: marker via orthology, IEA based on Mlxipl (Rno)
- nos1: implicated via orthology, IEA based on Nos1 (Rno)
- adipoq: marker via orthology, IEA based on Adipoq (Rno)
- f5: implicated via orthology, IEA based on F5 (Hsa)
- crp.2: marker via orthology, IEA based on CRP (Hsa)
- bnip3: marker via orthology, IEA based on Bnip3 (Rno)
- glo1: implicated via orthology, IEA based on GLO1 (Hsa)
- alb: marker via orthology, IEA based on ALB (Hsa)
- pla2g7: marker via orthology, IEA based on PLA2G7 (Hsa)
- LOC101731336: marker via orthology, IEA based on PLAUR (Hsa)
- fabp1: marker via orthology, IEA based on Fabp1 (Rno)
- ctla4: implicated via orthology, IEA based on CTLA4 (Hsa)
- nos3: implicated via orthology, IEA based on NOS3 (Hsa) | marker via orthology, IEA based on Nos3 (Rno)
- scarb1 (scavenger receptor class B member 1): marker via orthology, IEA based on Scarb1 (Rno)
- tgfb1: marker via orthology, IEA based on Tgfb1 (Rno)
- ucp2: implicated via orthology, IEA based on UCP2 (Hsa)
- fcgr1: marker via orthology, IEA based on FCGR2B (Hsa)
- c6.2: implicated via orthology, IEA based on C6 (Rno)
- LOC100489735: implicated via orthology, IEA based on MMP3 (Hsa)
- thbd: marker via orthology, IEA based on THBD (Hsa)
- gsr: marker via orthology, IEA based on GSR (Hsa)
- mthfr (methylenetetrahydrofolate reductase (NAD(P)H)): implicated via orthology, IEA based on MTHFR (Hsa)
- enpp1: implicated via orthology, IEA based on ENPP1 (Hsa)
- hmgcr (3-hydroxy-3-methylglutaryl-CoA reductase): implicated via orthology, IEA based on Hmgcr (Rno)
- cat.3: marker via orthology, IEA based on Cat (Rno)
- apcs.3: marker via orthology, IEA based on CRP (Hsa)
- lcat (lecithin-cholesterol acyltransferase): implicated via orthology, IEA based on Lcat (Rno)
- ace: implicated via orthology, IEA based on ACE (Hsa), Ace (Rno); IEA based on ACE (Hsa)
- LOC100497748: marker via orthology, IEA based on THBD (Hsa)
- scaf1: marker via orthology, IEA based on Scaf1 (Rno)
- il1b: marker via orthology, IEA based on Il1b (Rno) | implicated via orthology, IEA based on IL1B (Hsa), Il1b (Rno)
- keap1: marker via orthology, IEA based on Keap1 (Rno)
- LOC100491214: marker via orthology, IEA based on MMP10 (Hsa) | implicated via orthology, IEA based on MMP3 (Hsa)
- agtr2: implicated via orthology, IEA based on AGTR2 (Hsa)
- LOC100487054 (cytochrome P450 3A29): marker via orthology, IEA based on Cyp3a2 (Rno)
- LOC108644500: marker via orthology, IEA based on Icam1 (Rno)
- cd2ap: implicated via orthology, IEA based on Cd2ap (Mmu)
- ghrl: marker via orthology, IEA based on GHRL (Hsa)
- gckr: implicated via orthology, IEA based on GCKR (Hsa)
- slc22a2: marker via orthology, IEA based on Slc22a2 (Rno)
- lipc: implicated via orthology, IEA based on Lipc (Rno)
- col1a1: marker via orthology, IEA based on COL1A1 (Hsa)
- scap: marker via orthology, IEA based on Scap (Rno)
- postn: marker via orthology, IEA based on Postn (Rno)
- LOC101730739: implicated via orthology, IEA based on Soat2 (Rno)
- rnls: marker via orthology, IEA based on RNLS (Hsa)
- edn1: marker via orthology, IEA based on Edn1 (Rno)
- hamp: marker via orthology, IEA based on HAMP (Hsa), Hamp (Rno)
- LOC105946938: implicated via orthology, IEA based on IL1B (Hsa), Il1b (Rno) | marker via orthology, IEA based on Il1b (Rno)
- tnf: marker via orthology, IEA based on TNF (Hsa)
- rela: marker via orthology, IEA based on Rela (Rno)
- fabp2: implicated via orthology, IEA based on FABP2 (Hsa)
- drd1: implicated via orthology, IEA based on Drd1 (Rno)
- MGC69353: implicated via orthology, IEA based on CYP2C8 (Hsa)
- LOC100485189: implicated via orthology, IEA based on KLK1 (Hsa)
- apoa1: marker via orthology, IEA based on APOA1 (Hsa)
- epor: marker via orthology, IEA based on Epor (Rno)
- fcrla: marker via orthology, IEA based on FCGR2B (Hsa)
- mmp2 (matrix metallopeptidase 2): marker via orthology, IEA based on MMP2 (Hsa)
- serpine1: implicated via orthology, IEA based on Serpine1 (Rno)
- lpin1: marker via orthology, IEA based on Lpin1 (Rno)
- cat.2: marker via orthology, IEA based on Cat (Rno)
- cfb: marker via orthology, IEA based on CFB (Hsa)
- LOC100494132: marker via orthology, IEA based on FCGR2B (Hsa)
- XB5857568: marker via orthology, IEA based on APOA1 (Hsa)
- drd2: implicated via orthology, IEA based on DRD2 (Hsa)
- itga8: implicated via orthology, IEA based on ITGA8 (Hsa)
- cxcr2: implicated via orthology, IEA based on CXCR2 (Hsa) | marker via orthology, IEA based on CXCR1 (Hsa)
- bcl2: implicated via orthology, IEA based on Bcl2 (Rno)
- srebf2: marker via orthology, IEA based on Srebf2 (Rno)
- slc9a5: implicated via orthology, IEA based on SLC9A5 (Hsa)
- LOC116408818: marker via orthology, IEA based on Pth (Rno); IEA based on PTH (Hsa)
- cat (catalase, gene 1): marker via orthology, IEA based on Cat (Rno)
- mbl2 (mannose binding lectin 2): implicated via orthology, IEA based on MBL2 (Hsa)
- kl: marker via orthology, IEA based on KL (Hsa), Kl (Rno)
- acat1: marker via orthology, IEA based on Acat1 (Rno)
- fcrlb: marker via orthology, IEA based on FCGR2B (Hsa)
- mtor: implicated via orthology, IEA based on Mtor (Rno)
- nr3c1: marker via orthology, IEA based on Nr3c1 (Rno)
- bglap: marker via orthology, IEA based on BGLAP (Hsa), Bglap (Rno)
- cyp3a4: marker via orthology, IEA based on Cyp3a2 (Rno)
- casr: marker via orthology, IEA based on CASR (Hsa)
- adipor2: marker via orthology, IEA based on Adipor2 (Rno)
- tlr2: marker via orthology, IEA based on TLR2 (Hsa)
- soat2: implicated via orthology, IEA based on Soat2 (Rno)
- cyp3a5: marker via orthology, IEA based on Cyp3a2 (Rno)
- adrb2 (adrenoceptor beta 2): implicated via orthology, IEA based on ADRB2 (Hsa)
- cyp3a4.2: marker via orthology, IEA based on Cyp3a2 (Rno)
- LOC105946710: marker via orthology, IEA based on CCL3 (Hsa)
- tnfrsf1a: marker via orthology, IEA based on TNFRSF1A (Hsa)
- LOC100487846: marker via orthology, IEA based on Cyp3a2 (Rno)
- ngf: implicated via orthology, IEA based on NGF (Hsa)
- cd40: implicated via orthology, IEA based on CD40 (Hsa) | marker via orthology, IEA based on CD40 (Hsa)
- LOC116406860 (Fc receptor-like protein 3): marker via orthology, IEA based on FCGR2B (Hsa)
- abcc2: implicated via orthology, IEA based on Abcc2 (Rno)
- apcs.2: marker via orthology, IEA based on CRP (Hsa)
- XB5960289: marker via orthology, IEA based on FCGR2B (Hsa)
- LOC100487533: implicated via orthology, IEA based on KLK1 (Hsa)
- fn1: marker via orthology, IEA based on FN1 (Hsa)
- LOC101731406: marker via orthology, IEA based on PLAUR (Hsa)
- ccl4: marker via orthology, IEA based on CCL3 (Hsa)
- nphs1: marker via orthology, IEA based on Nphs1 (Rno)
- chga: implicated via orthology, IEA based on CHGA (Hsa)
- vwf: implicated via orthology, IEA based on VWF (Hsa) | marker via orthology, IEA based on VWF (Hsa)
- XB22062350: marker via orthology, IEA based on Nat2 (Rno)
- il20: marker via orthology, IEA based on IL20 (Hsa), Il20 (Rno)
- arg2: marker via orthology, IEA based on Arg2 (Rno)
- LOC100494460: marker via orthology, IEA based on FCGR2B (Hsa)
- cyp1a1: implicated via orthology, IEA based on CYP1A1 (Hsa) | marker via orthology, IEA based on Cyp1a1 (Rno)
- tnfrsf11b: marker via orthology, IEA based on TNFRSF11B (Hsa)
- fgb: implicated via orthology, IEA based on FGB (Hsa)
- nppc: marker via orthology, IEA based on NPPC (Hsa)
- itgb3: implicated via orthology, IEA based on ITGB3 (Hsa)
- LOC100495918: marker via orthology, IEA based on NPPB (Hsa)
- abcg1: marker via orthology, IEA based on Abcg1 (Rno)
- LOC116412419: marker via orthology, IEA based on PLAUR (Hsa)
- lep: marker via orthology, IEA based on LEP (Hsa)
- f2: implicated via orthology, IEA based on F2 (Rno)
- epx: implicated via orthology, IEA based on MPO (Hsa)
- LOC116406858: marker via orthology, IEA based on FCGR2B (Hsa)
- abca1: marker via orthology, IEA based on Abca1 (Rno)
- lpl: marker via orthology, IEA based on Lpl (Rno)
- LOC100485347: implicated via orthology, IEA based on KLK1 (Hsa)
- insig2: marker via orthology, IEA based on Insig2 (Rno)
- msc (musculin): implicated via orthology, IEA based on MSC (Hsa)
- lrp2: marker via orthology, IEA based on Lrp2 (Rno)
- irs1: implicated via orthology, IEA based on Irs1 (Rno)
- mpo: implicated via orthology, IEA based on MPO (Hsa)
- ddc: marker via orthology, IEA based on Ddc (Rno)
- retn.3: marker via orthology, IEA based on RETN (Hsa)
- gstt1: implicated via orthology, IEA based on GSTT1 (Hsa)
- pparg: implicated via orthology, IEA based on PPARG (Hsa)
- ptgds: marker via orthology, IEA based on LCN2 (Hsa)
- gstm1: implicated via orthology, IEA based on GSTM1 (Hsa)
- LOC100494743: marker via orthology, IEA based on Icam1 (Rno)
- crp.1: marker via orthology, IEA based on CRP (Hsa)
- mmp1: implicated via orthology, IEA based on MMP1 (Hsa)
- ccl5: marker via orthology, IEA based on Ccl5 (Rno)
- adipor1: marker via orthology, IEA based on Adipor1 (Rno)
- ccr2: marker via orthology, IEA based on Ccr5 (Rno)
- LOC100485927: marker via orthology, IEA based on TLR2 (Hsa)
- cybb: marker via orthology, IEA based on Cybb (Rno)
- c6: implicated via orthology, IEA based on C6 (Rno)
- becn1: marker via orthology, IEA based on Becn1 (Rno)
- apoe: marker via orthology, IEA based on APOE (Hsa)
- gtpbp4: implicated via orthology, IEA based on Gtpbp4 (Rno)
- cyba: marker via orthology, IEA based on Cyba (Rno)
- abcc3: marker via orthology, IEA based on Abcc3 (Rno)
- cd40lg: marker via orthology, IEA based on CD40LG (Hsa)

Further genes annotated to more specific terms (1):
wt1

Disease: end stage renal disease
A chronic kidney disease is characterized by non-functioning kidneys, as the final stage in chronic kidney disease.
Identifier: DOID:783
Synonyms: chronic kidney failure; end stage kidney disease; end stage renal failure; ESRD; STAGE 5 CHRONIC KIDNEY DISEASE
Parent terms: is a chronic kidney disease
Child terms with annotated genes: Frasier syndrome (1)
